spermatoproteasome complex
Rattus norvegicus, Gene Ontology annotations

A proteasome specifically found in mammalian testis. Contains the proteasome activator PA200 in the regulatory particle, and beta1i, beta2i, beta5i and/or alpha4s in the core (20S) subunit. Beta1i, beta2i and beta5i are inducible catalytic subunits, closely related to beta1, beta2 and beta5. Alpha4s is a sperm-specific 20S subunit, but unlike other alternative 20S subunits alpha4s lies in the outer alpha-ring and lacks catalytic activity.

Identifier: GO:1990111
Parent terms: is a proteasome complex
Aspect: cellular component
Evidence codes: IBA biological aspect of ancestor; IEA electronic annotation; ISO sequence orthology; ISS sequence or structural similarity

Genes annotated directly (5):
- Psma8 (proteasome 20S subunit alpha 8): part of, IEA; ISO
- Psmb10 (proteasome 20S subunit beta 10): part of, ISS; ISO
- Psmb8 (proteasome 20S subunit beta 8): part of, ISS; IEA; ISO
- Psmb9 (proteasome 20S subunit beta 9): part of, ISS; ISO
- Psme4 (proteasome activator subunit 4): part of, IBA; ISO
